Organism: Homo sapiens
Source: Enrichr library DisGeNET
Set type: genes associated with a disease
Resource: https://www.disgenet.org

Genes (19):
ACVR2B AHSP EPO GATA1 HAMP HBA1 HBA2 HBB HBD HBG1 HBG2 HBS1L ITGA2B LRPAP1 MYB SMAD2 TFR2 TFRC TMPRSS6

Set: Beta thalassemia intermedia
